# actin cytoskeleton organization

Organism: Saccharomyces cerevisiae S288C
Source: Gene Ontology annotations
Aspect: biological process
Evidence codes: IBA biological aspect of ancestor; IDA direct assay; IEA electronic annotation; IGI genetic interaction; IMP mutant phenotype; IPI physical interaction; TAS traceable author statement

A process that is carried out at the cellular level which results in the assembly, arrangement of constituent parts, or disassembly of cytoskeletal structures comprising actin filaments and their associated proteins.

Genes annotated directly (22):
- VPS1 (dynamin-like GTPase VPS1): involved in, IMP PMID:15265985
- SLG1 (Slg1p): involved in, IMP PMID:10508863
- CAP2 (F-actin-capping protein subunit beta): involved in, IEA; IBA
- RHO1 (Rho family GTPase RHO1): involved in, IMP PMID:15596542; IGI with BNI1 PMID:8947028; IGI with UniProtKB:P61586 PMID:8947028; IPI with BNI1 PMID:8947028
- ENT3 (Ent3p): involved in, IMP PMID:12967568
- YSC84 (Ysc84p): involved in, IGI with LSB5 PMID:12388763; IBA
- PLP2 (Plp2p): involved in, IMP PMID:17429077
- SHE4 (She4p): involved in, TAS PMID:10792032
- GRX3 (monothiol glutaredoxin GRX3): involved in, IMP PMID:20889785; IEA
- GEA1 (Arf family guanine nucleotide exchange factor GEA1): involved in, IGI with PFY1 PMID:14668359; IBA; IEA
- SFK1 (Sfk1p): involved in, IGI with STT4 PMID:12015967
- SLM2 (phosphatidylinositol 4,5-bisphosphate-binding protein): involved in, IGI with SLM1 PMID:15372071; IBA
- GEA2 (Arf family guanine nucleotide exchange factor GEA2): involved in, IGI with PFY1 PMID:14668359; IBA; IEA
- LSB5 (Lsb5p): involved in, IGI with YSC84 PMID:12388763
- RVS161 (amphiphysin-like protein RVS161): involved in, IMP PMID:7891662
- BBC1 (Bbc1p): involved in, IGI with SLA1 PMID:11901111; IGI with SAC6 PMID:11901111; IGI with VRP1 PMID:11901111; IGI with SLA2 PMID:11901111
- GRX4 (monothiol glutaredoxin GRX4): involved in, IMP PMID:20889785; IEA
- ACF2 (endo-1,3(4)-beta-glucanase): involved in, IDA PMID:9214384
- ARC35 (Arc35p): involved in, IMP PMID:14554195; IEA
- RGD1 (GTPase-activating protein RGD1): acts upstream of or within, IMP (part of cellular response to heat; part of protein kinase C signaling) PMID:33508381
- BEM2 (GTPase-activating protein BEM2): involved in, IMP PMID:7579704
- SLM1 (phosphatidylinositol 4,5-bisphosphate-binding protein): involved in, IGI with SLM2 PMID:15372071; IGI with SLM2 PMID:15689497; IBA

Genes annotated directly: involved in, IEA (8):
BNR1 HOF1 BNI1 PRK1 RHO3 ARC15 ARC40 ARK1

Genes annotated directly: involved in, IBA (9):
AFR1, AGE1, ASK10, BNI4, CAP1, LRG1, LSB3, RGC1, YER158C

Further genes annotated to more specific terms (92):
- ABP1 (Abp1p)
- ACT1 (actin)
- AIM3 (Aim3p)
- AIP1 (Aip1p)
- AIP5 (Aip5p)
- AKL1 (serine/threonine protein kinase AKL1)
- ARC18 (Arc18p)
- ARC19 (Arc19p)
- ARF3 (Arf family GTPase ARF3)
- ARP2 (actin-related protein 2)
- ARP3 (actin-related protein 3)
- AVO1 (Avo1p)
- AVO2 (Avo2p)
- BIL1 (Bil1p)
- BIT61 (Bit61p)
- BNI5 (Bni5p)
- BOI1 (Boi1p)
- BOI2 (Boi2p)
- BUD14 (protein phosphatase regulator BUD14)
- BUD6 (formin-mediated actin nucleation enhancer)
- BZZ1 (Bzz1p)
- CBK1 (serine/threonine protein kinase CBK1)
- CDC11 (septin CDC11)
- CDC12 (septin CDC12)
- CDC42 (Rho family GTPase CDC42)
- CHC1 (clathrin heavy chain)
- CHS2 (chitin synthase CHS2)
- COF1 (cofilin)
- CRN1 (coronin)
- EDE1 (Ede1p)
- END3 (End3p)
- ENT1 (epsin)
- ENT2 (epsin)
- ENT4 (Ent4p)
- ENT5 (Ent5p)
- FMP45 (Fmp45p)
- GCS1 (GTPase-activating protein GCS1)
- GID12 (Gid12p)
- GVP36 (Gvp36p)
- IQG1 (Iqg1p)
- LAS17 (actin-binding protein LAS17)
- LDB17 (Ldb17p)
- LMO1 (Lmo1p)
- LST8 (TOR complex subunit LST8)
- MLC1 (Mlc1p)
- MLC2 (Mlc2p)
- MLF3 (Mlf3p)
- MSB3 (Rab GTPase-activating protein MSB3)
- MSB4 (Rab GTPase-activating protein MSB4)
- MSS4 (1-phosphatidylinositol-4-phosphate 5-kinase)
- MYO1 (myosin 1)
- MYO2 (myosin 2)
- MYO3 (myosin 3)
- MYO4 (myosin 4)
- MYO5 (myosin 5)
- PAN1 (actin cytoskeleton-regulatory complex protein PAN1)
- PBS2 (mitogen-activated protein kinase kinase PBS2)
- PEA2 (Pea2p)
- PFY1 (profilin)
- RAX2 (Rax2p)
- RDI1 (Rdi1p)
- RGA1 (GTPase-activating protein RGA1)
- RHO2 (Rho family GTPase RHO2)
- RHO4 (Rho family GTPase RHO4)
- RHO5 (Rho family GTPase RHO5)
- ROT1 (Rot1p)
- RVS167 (amphiphysin)
- SAC6 (fimbrin)
- SCD5 (Scd5p)
- SCP1 (Scp1p)
- SHS1 (septin SHS1)
- SIW14 (putative tyrosine protein phosphatase SIW14)
- SLA1 (cytoskeletal protein-binding protein SLA1)
- SLA2 (Sla2p)
- SPA2 (Spa2p)
- SPR28 (septin SPR28)
- SRV2 (adenylate cyclase-binding protein)
- STT4 (1-phosphatidylinositol 4-kinase STT4)
- SUR7 (Sur7p)
- SWF1 (palmitoyltransferase SWF1)
- SYP1 (Syp1p)
- TEF1 (translation elongation factor EF-1 alpha)
- TEF2 (translation elongation factor EF-1 alpha)
- TOR2 (phosphatidylinositol kinase-related protein kinase TOR2)
- TPM1 (tropomyosin TPM1)
- TPM2 (tropomyosin TPM2)
- TSC11 (TORC2 complex subunit TSC11)
- TWF1 (twinfilin TWF1)
- VHS2 (Vhs2p)
- WHI2 (Whi2p)
- YNL194C (uncharacterized protein)
- ZIP1 (Zip1p)

Identifier: GO:0030036
Synonyms: actin cytoskeleton organisation
Parent terms: is a cytoskeleton organization; is a actin filament-based process
Child terms with annotated genes: actin filament organization (67); cortical actin cytoskeleton organization (49); establishment or maintenance of actin cytoskeleton polarity (21); actomyosin structure organization (18)
